Relations of Homo sapiens ARL6IP6 in MSigDB transcription factor motif sets, through Pathway Commons

ARL6IP6 has its expression controlled by ETS1; HNF4A; HSF1; HSF2; ITGAL; MAZ; MYB; PAX4; SP1; SPI1; STAT3; TFCP2.